Organism: Mus musculus (genes given as human orthologs)
Source: Harmonizome dataset MPO Gene-Phenotype Associations
Set type: phenotype
Association: gene-phenotype associations from phenotyping studies of knockout mice
Measurement: association by various assays depending on phenotype

Genes (64):
ACE, ACRBP, ADAD1, ADCY3, AGFG1, AMBP, ARHGDIA, ATP1A4, BRWD1, CALR3, CATSPER1, CATSPER2, CD9, CFTR, CLGN, CPLX1, CSTF2T, EPHB6, ESR1, FETUB, FKBP4, GLRA1, GLRB, GOLGA3, GOPC,
GPX4, GRID2, H1-7, HEXB, INPP5B, IZUMO1, KCNU1, LDHC, MMEL1, NDC1, NECTIN2, NPC1, NPHP4, PABPC1L, PCSK4, PIP5K1A, PIP5K1B, PLA2G3, PLTP, PRKACA, PRND, PRNP, PRSS21, PRSS37, PTGER2,
PTGS2, PTX3, RIMBP3, ROS1, SEC23IP, SMCP, SPAM1, SPEM1, TALDO1, TGM4, TNFAIP6, TRPV6, USP2, WIPF3

Set: impaired fertilization
defect or reduced ability in the process beginning with penetration of the secondary oocyte by the spermatozoon and completed by fusion of the male and female pronuclei (Mammalian Phenotype Ontology, MP_0000242)
Link: http://www.informatics.jax.org/searches/Phat.cgi?id=MP:0000242
